# hearing loss, autosomal dominant 89

Organism: Homo sapiens
Source: GenCC gene-disease validity submissions

Genes (1):
- ATOH1 (atonal bHLH transcription factor 1): limited (autosomal dominant, Ambry Genetics); limited (autosomal dominant, Labcorp Genetics (formerly Invitae)) PMID:33111345

Identifier: MONDO:0859528
